# Chlamydophila Infections

Organism: Homo sapiens
Source: Rat Genome Database disease ontology annotations
Evidence codes: IDA direct assay; IEP expression pattern; ISO sequence orthology

Infections with bacteria of the genus CHLAMYDOPHILA.

Genes annotated directly (4):
- LCN2 (lipocalin 2): exacerbates, ISO PMID:23317919
- MMP2 (matrix metallopeptidase 2): IDA PMID:12526080
- MMP14 (matrix metallopeptidase 14): IEP PMID:12526080
- HDC (histidine decarboxylase): ISO PMID:14556983

Further genes annotated to more specific terms (6):
PIK3CD IDO1 PDCD1 CD274 IDO2 NOS2

Identifier: DOID:9008527
Synonyms: Chlamydophila Infection; Chlamydophila infectious disease
Parent terms: is a Chlamydiaceae Infections
Child terms with annotated genes: Chlamydia pneumonia (6)
